Usher syndrome type 2A
Xenopus laevis, Alliance of Genome Resources disease annotations

An Usher syndrome type 2 characterized by moderate to severe sensorineural hearing loss, mainly affecting perception of high frequency sounds and progressive retinitis pigmentosa that has material basis in homozygous or compound heterozygous mutation in the USH2A gene on chromosome 1q41.

Identifier: DOID:0110838
Synonyms: USH2A; Usher syndrome, type IIA
Parent terms: is a Usher syndrome type 2
Evidence codes: IEA electronic annotation

Associated genes (1):
- pdzd7.L (PDZ domain containing 7 L homeolog): implicated via orthology, IEA based on PDZD7 (Hsa)
